# kuru

Organism: Homo sapiens
Source: DISEASES (Jensen lab), knowledge channel; confidence from 1 to 5

A prion disease found exclusively among the Fore linguistic group natives of the highlands of NEW GUINEA. The illness is primarily restricted to adult females and children of both sexes. It is marked by the subacute onset of tremor and ataxia followed by motor weakness and incontinence. Death occurs within 3-6 months of disease onset. The condition is associated with ritual cannibalism, and has become rare since this practice has been discontinued. Pathologic features include a noninflammatory loss of neurons that is most prominent in the cerebellum, glial proliferation, and amyloid plaques. (From Adams et al., Principles of Neurology, 6th ed, p773)

Genes annotated directly (1):
- PRNP (prion protein (Kanno blood group)): confidence 4, AmyCo

Identifier: DOID:648
Synonyms: kuru encephalopathy
Parent terms: is a prion disease
